Relations of Homo sapiens PRDM6 in curated interaction databases, through Pathway Commons

PRDM6 interacts with ABI2 (IntAct/BioGRID) [PMID 32296183]; AGXT (IntAct/BioGRID) [PMID 32296183]; AHCYL1 (IntAct/BioGRID) [PMID 32296183]; AIRIM (IntAct/BioGRID) [PMID 32296183]; ANKS1A (BioGRID) [PMID 32296183]; AQP1 (IntAct/BioGRID) [PMID 32296183]; ARID5A (IntAct/BioGRID) [PMID 32296183]; ATOSB (IntAct/BioGRID) [PMID 32296183]; ATPAF2 (IntAct/BioGRID) [PMID 32296183]; ATXN7L2 (BioGRID) [PMID 32296183]; BAG3 (IntAct/BioGRID) [PMID 32296183]; BANF2 (IntAct/BioGRID) [PMID 32296183]; BANP (IntAct/BioGRID) [PMID 32296183]; CBFA2T2 (IntAct/BioGRID) [PMID 26186194, 28514442, 32296183, 33961781]; CBFA2T3 (BioGRID) [PMID 33961781]; CBX1 (BioGRID) [PMID 16537907]; CBX8 (IntAct/BioGRID) [PMID 32296183]; CCDC120 (IntAct/BioGRID) [PMID 32296183]; CCDC57 (IntAct/BioGRID) [PMID 32296183]; CCHCR1 (IntAct/BioGRID) [PMID 32296183]; CCNL1 (IntAct/BioGRID) [PMID 32296183]; CEP57L1 (IntAct/BioGRID) [PMID 32296183]; COX5B (IntAct/BioGRID) [PMID 32296183]; CSTF2 (IntAct/BioGRID) [PMID 32296183]; CUL3 (BioGRID) [PMID 35563538].
PRDM6 interacts with EHMT1 (BioGRID) [PMID 16537907]; ELOA (IntAct/BioGRID) [PMID 32296183]; ENKD1 (IntAct/BioGRID) [PMID 32296183]; EP300 (BioGRID) [PMID 16537907]; EXOSC5 (IntAct/BioGRID) [PMID 32296183]; FAM90A1 (IntAct/BioGRID) [PMID 32296183]; FHL2 (IntAct/BioGRID) [PMID 32296183]; FOXD4L1 (IntAct/BioGRID) [PMID 32296183]; FRS3 (IntAct/BioGRID) [PMID 32296183]; FTO (IntAct/BioGRID) [PMID 32296183]; GADD45GIP1 (IntAct/BioGRID) [PMID 32296183]; GEM (IntAct/BioGRID) [PMID 32296183]; GPANK1 (IntAct/BioGRID) [PMID 32296183]; GRXCR1 (IntAct/BioGRID) [PMID 32296183]; H3C1 (BioGRID) [PMID 16537907]; H3C10 (BioGRID) [PMID 16537907]; H3C11 (BioGRID) [PMID 16537907]; H3C12 (BioGRID) [PMID 16537907]; H3C2 (BioGRID) [PMID 16537907]; H3C3 (BioGRID) [PMID 16537907]; H3C4 (BioGRID) [PMID 16537907]; H3C6 (BioGRID) [PMID 16537907]; H3C7 (BioGRID) [PMID 16537907]; H3C8 (BioGRID) [PMID 16537907]; HDAC1 (BioGRID) [PMID 16537907].
PRDM6 interacts with HDAC2 (BioGRID) [PMID 16537907]; HDAC3 (BioGRID) [PMID 16537907]; HOXC8 (IntAct/BioGRID) [PMID 32296183]; IL16 (IntAct/BioGRID) [PMID 32296183]; IQUB (IntAct/BioGRID) [PMID 32296183]; KANK2 (IntAct/BioGRID) [PMID 32296183]; KAT5 (IntAct/BioGRID) [PMID 32296183]; KCTD9 (IntAct/BioGRID) [PMID 32296183]; KIFC3 (IntAct/BioGRID) [PMID 32296183]; LMO1 (IntAct/BioGRID) [PMID 32296183]; LMO2 (IntAct/BioGRID) [PMID 32296183]; LONRF1 (IntAct/BioGRID) [PMID 32296183]; MYOZ3 (IntAct/BioGRID) [PMID 32296183]; NCK2 (IntAct/BioGRID) [PMID 32296183]; NEK6 (IntAct/BioGRID) [PMID 32296183]; NFKBID (IntAct/BioGRID) [PMID 32296183]; PATZ1 (IntAct/BioGRID) [PMID 32296183]; PIH1D2 (IntAct/BioGRID) [PMID 32296183]; PRDM14 (IntAct/BioGRID) [PMID 28514442, 33961781]; PRKAA2 (IntAct/BioGRID) [PMID 32296183]; PTK6 (IntAct/BioGRID) [PMID 32296183]; QARS1 (IntAct/BioGRID) [PMID 32296183]; RAD51D (IntAct/BioGRID) [PMID 32296183]; ROPN1 (IntAct/BioGRID) [PMID 32296183]; RUNX1T1 (IntAct/BioGRID) [PMID 32296183].
PRDM6 interacts with SAMD4A (IntAct/BioGRID) [PMID 32296183]; STK16 (IntAct/BioGRID) [PMID 32296183]; SYCE3 (IntAct/BioGRID) [PMID 28514442, 33961781]; TCAF1 (IntAct/BioGRID) [PMID 32296183]; TCF4 (IntAct/BioGRID) [PMID 25609649]; TEKT4 (IntAct/BioGRID) [PMID 32296183]; TLE5 (IntAct/BioGRID) [PMID 32296183]; TRIM14 (IntAct/BioGRID) [PMID 32296183]; TRMT12 (IntAct/BioGRID) [PMID 32296183]; TSGA10 (IntAct/BioGRID) [PMID 32296183]; TSGA10IP (IntAct/BioGRID) [PMID 32296183]; TSSK3 (IntAct/BioGRID) [PMID 32296183]; TTC23 (IntAct/BioGRID) [PMID 32296183]; UBASH3A (IntAct/BioGRID) [PMID 32296183]; USP54 (IntAct/BioGRID) [PMID 32296183]; ZFYVE26 (IntAct/BioGRID) [PMID 32296183].